lactate biosynthetic process
Danio rerio, ZFIN single-gene phenotypes, by affected structure or process

The chemical reactions and pathways resulting in the formation of lactate, the anion of lactic acid.

Identifier: GO:0019249
Synonyms: lactate anabolism; lactate biosynthesis; lactate formation; lactate synthesis
Parent terms: is a lactate metabolic process; is a monocarboxylic acid biosynthetic process
Aspect: biological process

Genes whose perturbation gives this phenotype (1):
- stk11 (serine/threonine kinase 11): (increased occurrence) stk11<gd15Gt/gd15Gt> ZDB-PUB-160608-6
